Compound: cannabidiol
Species: Homo sapiens
Database: DrugCentral

Targets (6):
- TRPV2 (transient receptor potential cation channel subfamily V member 2): activator; pEC50 4.5; ion channel
- CNR1 (cannabinoid receptor 1): pKi 5.62; gpcr
- CNR2 (cannabinoid receptor 2): pKi 5.54; gpcr
- GPR18 (G protein-coupled receptor 18): agonist; pEC50 4.29; gpcr
- GPR55 (G protein-coupled receptor 55): antagonist; mechanism of action; pEC50 6.35; gpcr
- TRPV1 (transient receptor potential cation channel subfamily V member 1): inhibitor; mechanism of action; ion channel
